Compound: Dasatinib
Species: Homo sapiens
Database: DSigDB
Evidence: kinase inhibitor profiling, RBC panel

Targets (37):
- KIT (KIT proto-oncogene, receptor tyrosine kinase): 3.27% of control activity at 0.5uM
- HCK (HCK proto-oncogene, Src family tyrosine kinase): 0.79% of control activity at 0.5uM
- ABL2 (ABL proto-oncogene 2, non-receptor tyrosine kinase): 2.74% of control activity at 0.5uM
- EPHB3 (EPH receptor B3): 0.99% of control activity at 0.5uM
- PTK6 (protein tyrosine kinase 6): 4.59% of control activity at 0.5uM
- PDGFRA (platelet derived growth factor receptor alpha): 1.82% of control activity at 0.5uM
- LYN (LYN proto-oncogene, Src family tyrosine kinase): 1.6% of control activity at 0.5uM; 0.43% of control activity at 0.5uM
- DDR2 (discoidin domain receptor tyrosine kinase 2): 0.24% of control activity at 0.5uM
- BTK (Bruton tyrosine kinase): 2.09% of control activity at 0.5uM
- MAP3K20 (mitogen-activated protein kinase kinase kinase 20): 8.63% of control activity at 0.5uM
- SRC (SRC proto-oncogene, non-receptor tyrosine kinase): 3.52% of control activity at 0.5uM
- LCK (LCK proto-oncogene, Src family tyrosine kinase): 0.31% of control activity at 0.5uM
- CSF1R (colony stimulating factor 1 receptor): 0.77% of control activity at 0.5uM
- TNK2 (tyrosine kinase non receptor 2): 2.62% of control activity at 0.5uM
- FGR (FGR proto-oncogene, Src family tyrosine kinase): 1.7% of control activity at 0.5uM
- EPHB1 (EPH receptor B1): 4.8% of control activity at 0.5uM
- CSK (C-terminal Src kinase): 7.11% of control activity at 0.5uM
- ERBB4 (erb-b2 receptor tyrosine kinase 4): 4.03% of control activity at 0.5uM
- EPHA1 (EPH receptor A1): 2.72% of control activity at 0.5uM
- TXK (TXK tyrosine kinase): 1.37% of control activity at 0.5uM
- TEC (tec protein tyrosine kinase): 11.28% of control activity at 0.5uM
- EPHB2 (EPH receptor B2): -0.19% of control activity at 0.5uM
- EPHA8 (EPH receptor A8): 4.13% of control activity at 0.5uM
- MAP4K5 (mitogen-activated protein kinase kinase kinase kinase 5): 3.07% of control activity at 0.5uM
- EPHB4 (EPH receptor B4): 1.17% of control activity at 0.5uM
- BLK (BLK proto-oncogene, Src family tyrosine kinase): 3.04% of control activity at 0.5uM
- ABL1 (ABL proto-oncogene 1, non-receptor tyrosine kinase): 2.77% of control activity at 0.5uM
- EPHA5 (EPH receptor A5): 0.24% of control activity at 0.5uM
- EPHA2 (EPH receptor A2): 6.82% of control activity at 0.5uM
- BMX (BMX non-receptor tyrosine kinase): 2.53% of control activity at 0.5uM
- PDGFRB (platelet derived growth factor receptor beta): 2.48% of control activity at 0.5uM
- YES1 (YES proto-oncogene 1, Src family tyrosine kinase): 1.94% of control activity at 0.5uM
- FYN (FYN proto-oncogene, Src family tyrosine kinase): 1.96% of control activity at 0.5uM
- EPHA3 (EPH receptor A3): 3.46% of control activity at 0.5uM
- EPHA4 (EPH receptor A4): 1.63% of control activity at 0.5uM
- FRK (fyn related Src family tyrosine kinase): -0.88% of control activity at 0.5uM
- SIK2 (salt inducible kinase 2): 1.91% of control activity at 0.5uM
